microRNA set: intracellular potassium ion homeostasis (GO:0030007)
Species: Rattus norvegicus
Database: miEAA, GO Annotations indirect mature

microRNAs (1):
- rno-miR-30c-5p
